# AMO-1

Organism: Homo sapiens
Source: Harmonizome dataset COSMIC Cell Line Gene CNV Profiles
Set type: cell line
Association: gene-cell line associations by copy number variation of gene across cell lines
Measurement: copy number variation by microarray

cell line derived from haematopoietic_and_lymphoid_tissue (Cancer Cell Line Encyclopedia)

High copy number (96):
RDH14 CPSF3 ITGB1BP1 ADAM17 NT5C1B-RDH14 YWHAQ NT5C1B IAH1 SMC6 ASAP2 MBOAT2 ID2 MSGN1 GEN1 KIDINS220 VSNL1 TTC32 LINC00954 RAD51AP2 PUM2 SDC1 MATN3 WDR35 LAPTM4A TRIB2
HJV TXNIP LIX1L ANKRD35 PEX11B PDZK1 PIAS3 RBM8A CD160 NUDT17 GNRHR2 POLR3C ITGA10 RNF115 ANKRD34A GPHRA POLR3GL SPRR2E SPRR2B SPRR2F SPRR2A NBAS SETDB1 CERS2 MINDY1
PRUNE1 DDX1 ANXA9 BNIPL ARNT HORMAD1 CTSS ENSA CTSK GOLPH3L MIR4257 ADAMTSL4 MCL1 MYCN MYCNOS LOC100506274 FDX1 ARHGAP20 KCNS3 FDXACB1 POU2AF1 DLAT BTG4 PPP2R1B MIR34B
MIR34C PIH1D2 LAYN HSPB2-C11orf52 LOC100132078 HSPB2 POU2AF2 ALG9 HOATZ NKAPD1 DIXDC1 CFAP68 CRYAB ZC3H12C SIK2 MIR4491 C11orf87 RDX DDX10 CYRIA SNORA40

Low copy number (6):
HINT1, LYRM7, RAPGEF6, FNIP1, CDC42SE2, IGHG1
